Organism: Saccharomyces cerevisiae S288C
Source: Saccharomyces Genome Database phenotype annotations

Genes whose perturbation gives this phenotype (1):
- ENA1 (Na(+)/Li(+)-exporting P-type ATPase ENA1): overexpression, classical genetics, integration of a single copy of S288C's functional ENA1 gene suppresses the ability of Σ1278b to for PMID:40317084

Phenotype: biofilm formation: absent (sodium chloride)
Parent terms: is a biofilm formation: absent
